leukoencephalopathy with vanishing white matter 3
Danio rerio, Alliance of Genome Resources disease annotations

A leukoencephalopathy with vanishing white matter that has material basis in homozygous or compound heterozygous mutation in the EIF2B3 gene on chromosome 1p34.

Identifier: DOID:0070372
Synonyms: EIF2B3-RELATED CONDITION; VWM3
Parent terms: is a leukoencephalopathy with vanishing white matter
Evidence codes: IEA electronic annotation

Associated genes (1):
- eif2b3 (eukaryotic translation initiation factor 2B subunit gamma): implicated via orthology, IEA based on EIF2B3 (Hsa)
